Organism: Homo sapiens
Source: Rat Genome Database disease ontology annotations
Evidence codes: IAGP association of genotype and phenotype

Genes annotated directly (1):
- ZNF711 (ZFX family zinc finger ZNF711): IAGP from ClinVar; IAGP from OMIM; IAGP from ClinVar PMID:25741868

Disease: non-syndromic X-linked intellectual disability 97
A non-syndromic X-linked intellectual disability characterized by mild to moderate intellectual disability with speech delay that has material basis in mutation in the ZNF711 gene on chromosome Xq21.1.
Identifier: DOID:0112046
Synonyms: INTELLECTUAL DISABILITY, X-LINKED 97; MRX65; MRX97; MRXZ; nonsyndromic X-linked intellectual developmental disorder 97; XLID97
Parent terms: is a non-syndromic X-linked intellectual disability
